Regulation of Wound Healing (GO:0061041)
Homo sapiens, Enrichr library GO Biological Process 2026

Set type: genes annotated to a Gene Ontology biological process
Resource: http://www.geneontology.org/

Genes (53):
ACTG1, ADRA2A, AJAP1, ALOX5, ANXA1, APCS, ARFGEF1, CADM4, CASK, CAV1, CD109, CLDN1, CLDN3, CLDN4, CLEC7A, CRK, DMTN, DSC2, DUOX1, DUOX2, EPHB2, EPPK1, F2, F2R, F2RL1,
FGF2, FOXA2, GP1BA, HBEGF, HRAS, HRG, HTN1, HTN3, INSL3, ITGB1, KANK1, MMRN1, MYLK, OCLN, OPN5, PLAU, PRKCE, PTK2, REG3A, REG3G, SERPINE1, SRSF6, TINCR, TMEM97, TNFAIP3,
TNFRSF12A, VIL1, VTN
